Organism: Gallus gallus
Source: miEAA, miRBase Seed family mature

microRNAs (1):
gga-miR-6606-5p

microRNA set: AGGAGCG
